Organism: Homo sapiens
Source: Enrichr library DGIdb Drug Targets 2024
Set type: protein targets of a drug or compound
Resource: https://dgidb.org/

Genes (21):
AANAT, ACE, ATXN2, CRHR1, CYP1A2, CYP2D6, CYP3A4, DRD1, GSK3B, HTR1B, HTR2A, HTR4, HTR7, IGF2, KCNH2, NOS2, PPP1R1B, REEP5, SLC6A4, SLCO1B1, SRP19

Gene set: FLUOXETINE
